Relations of Homo sapiens GPR137 in curated interaction databases, through Pathway Commons

GPR137 interacts with CSNK2A2 (BioGRID) [PMID 35271311]; DPEP1 (IntAct/BioGRID) [PMID 28514442]; DRD2 (IntAct/BioGRID) [PMID 28298427]; HNF4A (BIND) [PMID 14988562]; IPPK (IntAct/BioGRID) [PMID 28514442, 33961781]; LAMP1 (BioGRID) [PMID 35271311]; LPAR1 (IntAct/BioGRID) [PMID 28514442]; MAPRE1 (BioGRID) [PMID 35271311].